Gene set: somitogenesis (GO:0001756)
Species: Danio rerio
Database: FishEnrichr library GO Biological Process GeneRIF Predicted zscore
Set type: genes predicted for the term from their co-expression with genes already linked to it

Genes (104):
stm, tor1, sp5l, dhx16, gdf3, asb11, sox11b, wee1, her1, snai1a, etv4, foxa3, has2, ccnd1, gpc4, rad21a, cdk9, pcna, ttk, cxcr4a, tcf3a, fbl, sae1, mych, pip5k1aa,
her5, ezh2, snw1, eif4ebp3l, ccne1, lbr, dkc1, slc16a1b, szl, ssrp1a, plrg1, dvl2, cdt1, sox3, rac1a, dtl, cdc25b, arf5, tdgf1, pnrc2, bmp2b, ddx39ab, smo, cfdp1, chd7,
hcfc1a, acvr1l, sall4, ddx27, gspt1l, rap1aa, vangl2, pias4a, id1, bmp4, pou5f3, wnt11, vrtn, hdac1, nucleolin, apela, gbx1, smarca4a, foxi1, sfrp1a, her7, ctcf, snu13b, chrd, esco2,
hes6, gsc, brd2a, ror2, elavl1a, cenpw, mapk14a, scn1ba, lft1, etv5b, tbxta, leo1, atp2b1a, sox11a, cnot8, bmp7a, kri1, akap12b, slc43a1a, vox, vgll4l, uhrf1, nipblb, cyp26a1, foxh1,
sox19a, tbx16, tp53, ncaph
